D-tyrosyl-tRNA(Tyr) deacylase activity (GO:0051500)
Homo sapiens, miEAA, GO Annotations indirect mature

microRNAs (42):
- hsa-miR-1273h-5p
- hsa-miR-142-3p
- hsa-miR-145-5p
- hsa-miR-149-3p
- hsa-miR-16-5p
- hsa-miR-181b-5p
- hsa-miR-1827
- hsa-miR-214-5p
- hsa-miR-24-3p
- hsa-miR-30b-3p
- hsa-miR-30c-1-3p
- hsa-miR-30c-2-3p
- hsa-miR-3689a-3p
- hsa-miR-3689b-3p
- hsa-miR-3689c
- hsa-miR-3929
- hsa-miR-4284
- hsa-miR-4478
- hsa-miR-4649-3p
- hsa-miR-4722-5p
- hsa-miR-4728-5p
- hsa-miR-4768-3p
- hsa-miR-485-5p
- hsa-miR-564
- hsa-miR-6089
- hsa-miR-6514-3p
- hsa-miR-665
- hsa-miR-6779-5p
- hsa-miR-6780a-5p
- hsa-miR-6785-5p
- hsa-miR-6788-5p
- hsa-miR-6799-5p
- hsa-miR-6808-5p
- hsa-miR-6811-3p
- hsa-miR-6847-3p
- hsa-miR-6883-5p
- hsa-miR-6884-5p
- hsa-miR-6893-5p
- hsa-miR-7106-5p
- hsa-miR-7160-5p
- hsa-miR-887-5p
- hsa-miR-940
